Organism: Arabidopsis thaliana
Source: miEAA, miRBase Family precursor

microRNAs (2):
- ath-MIR774a
- ath-MIR774b

microRNA set: MIR774
